# monoatomic cation transport (GO:0006812)

Organism: Rattus norvegicus
Source: miEAA, GO Annotations indirect mature

microRNAs (1):
rno-miR-1-3p
